RP4-816N1.7
Homo sapiens, miEAA, NPInter mature

microRNAs (3):
hsa-miR-106a-3p, hsa-miR-493-5p, hsa-miR-6866-3p
